Organism: Homo sapiens
Source: Enrichr library Jensen DISEASES
Set type: genes associated with a disease
Resource: http://diseases.jensenlab.org/

Genes (12):
POGZ OR4M2 ABCB10 CELF6 KIRREL2 JAKMIP1 DLGAP1 PCDH9 GPHN ABCA7 AFF2 OPHN1

Gene set: Autism spectrum disorder
